Organism: Homo sapiens
Source: Gene Ontology annotations
Aspect: biological process
Evidence codes: IDA direct assay; IMP mutant phenotype

Genes annotated directly (2):
- INS (insulin): involved in, IMP PMID:381941
- PPP1R3B (protein phosphatase 1 regulatory subunit 3B): involved in, IDA PMID:22225877

GO term: negative regulation of glycogen catabolic process
Any process that stops, prevents, or reduces the frequency, rate or extent of the chemical reactions and pathways resulting in the breakdown of glycogen.
Identifier: GO:0045818
Synonyms: down regulation of glycogen catabolic process; down-regulation of glycogen catabolic process; downregulation of glycogen catabolic process; negative regulation of glycogen breakdown; negative regulation of glycogen catabolism; negative regulation of glycogen degradation
Parent terms: is a regulation of glycogen catabolic process; is a negative regulation of catabolic process; is a negative regulation of glycogen metabolic process
Regulates: negatively regulates glycogen catabolic process
